microRNA set: GO0032270 positive regulation of cellular protein metabolic process
Species: Mus musculus
Database: miEAA, miRWalk GO mature

microRNAs (4):
mmu-miR-101a-3p mmu-miR-149-5p mmu-miR-709 mmu-let-7b-5p
